increased urine lipocalin 2 level
Rattus norvegicus, Rat Genome Database, Mammalian Phenotype annotations

increase in the amount in the urine of lipocalin 2, a protein that plays a role in innate immunity by limiting bacterial growth as a result of sequestering iron-containing siderophores

Identifier: MP:0020989
Synonyms: increased urine LCN2 level; increased urine neutrophil gelatinase-associated lipocalin level; increased urine NGAL level
Parent terms: is a abnormal urine lipocalin 2 level; is a increased lipocalin 2 level

Genes whose perturbation gives this phenotype (1):
- Lepr (leptin receptor): PMID:30278832
